Stargardt disease
Homo sapiens, Enrichr library Rare Diseases GeneRIF Gene Lists

Set type: genes associated with a disease
Resource: https://www.ncbi.nlm.nih.gov/gene/about-generif

Genes (15):
- ABCA1 (ATP binding cassette subfamily A member 1)
- ABCA4 (ATP binding cassette subfamily A member 4)
- ABCA7 (ATP binding cassette subfamily A member 7)
- ATG7 (autophagy related 7)
- CRB1 (crumbs cell polarity complex component 1)
- ELOVL4 (ELOVL fatty acid elongase 4)
- GPR143 (G protein-coupled receptor 143)
- HSPB1 (heat shock protein family B (small) member 1)
- IMPG1 (interphotoreceptor matrix proteoglycan 1)
- PDE6H (phosphodiesterase 6H)
- PROM1 (prominin 1)
- PRPH2 (peripherin 2)
- RDH12 (retinol dehydrogenase 12)
- RP1 (RP1 axonemal microtubule associated)
- RPGR (retinitis pigmentosa GTPase regulator)
